Organism: Homo sapiens
Source: ChEA3 tissue library, upper GI
Content: genes co-expressed with the factor in samples of this tissue

Co-expressed genes (300):
MAZ, RP4-669L17.8, NUTM2G, KCNJ4, PHB1P9, SLCO4A1, HOXA10, ZBTB45P2, DHCR24, BCR, UGT1A6, TUBA4A, BAHD1, ESRRA, GALNT2, STEAP3, GTF2IP14, MYLK2, MAFA, ALG1L9P, TUBA1C, SH3BP1, HNRNPA1P35, ANXA8, PRDX1P1,
GJB5, E2F4, COCH, FKBP4, HCG4P7, OPLAH, MAPKBP1, MLEC, CLUH, AL589743.1, ACTG1P3, RPTOR, AHCY, ULBP2, MTHFD1P1, ZNF410, RECQL4, ACTG1P1, RIOX1, RHOBTB2, NUMA1, CKS1BP3, HCG4P3, LY6K, FURIN,
TFRC, AGRN, RCC2, CARD11, NACC1, HCAR3, RBAK-RBAKDN, RCC1, TEKTIP1, AC024937.4, SCRIB, TFAP2E, RP11-83J16.3, ISY1-RAB43, KLK4, IRF6, CTC-471F3.5, CAPN15, ZFP41, NUTM2A, UGT1A3, VIPR1, MROH6, ST13P3, P4HB,
VDR, HELZ2, SUV39H1, PRDX1, API5, CCDC71, PYGL, MTSS2, SACK1H, ANXA8L1, AC093616.4, KRT3, KCTD11, TMEM61, RAB1B, JAG2, RP11-603B24.2, RP11-80H5.5, RP11-496I2.5, TBC1D3B, CEP170B, NDOR1, RP11-435F17.3, AP1B1, CEL,
RAB11FIP5, NUP210, LLNLF-176F2.1, TUBA1B, EFNA2, SPDYE2, RP11-274B21.4, RPS6KA4, CSAG3, SAPCD2, TOMM40, ADORA1, PXN, ATXN2L, HCAR2, POLDIP2, CTB-75G16.1, GLUD1, CS, BMS1, SCD, THEM6, TEX261, EIF4G1, RP11-27I1.4,
RP11-740N7.4, ZFY, TBC1D2, CYP26C1, ACTG1P10, CTD-2012J19.1, RUSF1, POM121, GLS, CLPB, ANKRD18EP, SELENON, NAPRT, IRAK1, IL9RP3, NDUFV2P1, RP1-4G17.5, PLEC, FASN, RNF186, RP11-274B21.2, ANAPC2, TUBAL3, RP11-1223D19.5, RAVER1,
TSSK6, HCG4B, SKOR1, ZNF316, ST13P4, KIF1C, ARHGDIA, TOR4A, CYP4F2, RP11-752G15.4, RP11-77K12.5, BDKRB2, RP11-79P5.3, CAPN1, CSAG1, RHOD, RP11-488L18.4, MYBBP1A, ZBTB32, RABL6, AC068279.3, IFNWP19, OS9, SRCAP, AC130709.1,
MINK1, GPR75-ASB3, GAPDHS, PCBP2, HCG9P5, HGS, RP4-730K3.3, KLC2, FADD, USP35, CCDC87, CICP16, MPRIP, CYP27B1, KRT8P46, SPTLC1, NOP14, AC093724.2, TRPM5, LA16C-60H5.7, LAMA5, FAM91A1, ZNF219, TTC36, NBEAP3,
GOLGA8K, NEURL4, SUN2, LRRC37A6P, CPSF1P1, RANGAP1, RNPEP, SACK1G, CDH1, FDPSP7, ITGB4, CSPG4P10, RP11-262H14.5, FDPS, FAM53A, INTS1, LMNA, ANKRD18B, TET3, PDPK2P, LBX2, EIF3B, HR, ARHGEF25, ABHD16B,
BNC1, NECTIN1, PPP1R9B, SRP9P1, CTD-2583A14.9, DUXAP9, ZBTB45P1, RP11-384K6.6, ALDH3B2, HNRNPUP1, SPDYE2B, FAM91A3P, U2AF2, ASS1P10, TSSK5P, TP53TG5, ULBP3, DYNC1H1, RP11-468E2.1, CDH3, YAP1, ASS1P1, FMO2, RIPK4, EPPK1,
AK4, CBR3, WNT3A, RAB19, RPS2P5, RP11-730G20.2, TTLL12, ADAD2, CYP4F23P, KRT8P3, DLST, COL17A1, C17orf100, CCNQ, LGALS9C, GABRP, ANKRD52, FERMT1, TINCR, HYOU1, LY6D, ULK4P2, FKBP8, HMGN2P28, IGLV5-52,
SULF2, NME1-NME2, CD101, NT5C1B, LDHAL6B, SMURF1, CDRT15P1, ALDOA, FNDC10, MT1X, GPC1, PPAN-P2RY11, GPR78, HMGN4, SPR, LRRC37A15P, GALNT14, SORD2P, MALL, KIAA0040, GRHL2, PAX9, CA7, C6orf47, NLRP3P1

Transcription factor: FBXL19 (F-box and leucine rich repeat protein 19)
